structural constituent of nuclear pore
Candidozyma auris, Gene Ontology annotations

The action of a molecule that contributes to the structural integrity of the nuclear pore complex, a protein-lined channel in the nuclear envelope that allows the transfer of macromolecules.

Identifier: GO:0017056
Synonyms: nucleocytoplasmic transporter activity
Parent terms: is a structural molecule activity
Aspect: molecular function
Evidence codes: IEA electronic annotation

Genes annotated directly (2):
- B9J08_000196: enables, IEA
- CJI97_004437: enables, IEA
